# Ikzf1 (IKAROS family zinc finger 1) (part 4 of 4)

Organism: Mus musculus
Source: TFLink, small- and large-scale evidence

Targets, continued:
Gm10715, Marchf2, Trrap, Cdc42se2, Ube2e2, Tmem129, Neu1, Cdk5r2, Bmal1, Fbxl17, Far1, Ireb2, Rasd1, Gckr, Ptchd1as, Alpl, Dip2c, Prpf3, Sel1l3, Cep128, Jup, Synpo2l, Pla2g12b, Ncam2, Ppp1r18,
Spata21, Elp4, Mxra7, Gclc, Sirt2, Ppih, Pcgf2, Ehd4, Sash1, Fpgt, Ecsit, Mgat2, Acvr2b, Clec4b1, Gm10719, Psmb6, Tex15, Arhgef9, Aqp8, Prkcsh, Papolg, Eprs1, Smg5, Tmod3, Herpud2,
Thumpd1, Ranbp6, Atp9b, Pms2, Spmip2, Stab1, Glcci1, Pafah2, Cyria, Rab28, Cyfip1, Rfx8, Apc, Rps28, Ppip5k2, Rilpl2, Rpap3, Rasal3, Mtss2, Slc35a1, Psmd1, Optc, Tnfaip8l2, Cep120, Slc46a1,
Tmem209, Hoxc10, B4gat1, Ep300, Poln, Ackr2, Bcl10, Ercc6l2, Cbfb, Ak4, Bclaf3, Chad, Ca3, Mkrn2, Sgsm2, Art5, Lcp2, Actr6, Fbxl5, Catsperd, Chadl, Rras, Gm15557, Smarcd2, Duox2,
Slc5a9, Tent5b, Pitpnm1, Map2k1, Zfp709, Abhd14b, Ccndbp1, Myadm, Klf13, Sh2d3c, Ino80, Zbtb5, Ppil2, Elk3, Antxr2, Josd2, Angpt4, Arf2, Slc29a2, Cops2, Chmp1a, Cers2, Mafg, Ly6g6d, Actr3b,
9930022D16Rik, Zfp36l1, Ash2l, C2cd2, Nr1d2, Pla2g7, Cd37, Slc37a1, Hgsnat, Tanc1, Rbm27, Tmc7, Gmpr, Hmcn2, Trav10n, Gpc2, Gm16253, Pcdhgb5, Nipsnap2, Ddo, Crkl, Cdc16, Pds5b, Mkks, Lpcat4,
1700010I14Rik, Fam219a, Ubl3, Dcun1d2, Erln, Nicol1, Sec23ip, Esr2, Bend4, Calr3, Pwwp3b, Ssr4, Fam3c, Tbk1, Taco1, Dlg2, Slc29a3, Cables2, Nbas, Nadk, Pbrm1, Mdfi, Zfp825, Etnk2, Ugt1a6a,
Gcat, Eps15l1, Pdcd1, Stub1, Zfp281, Bbs12, H2ac22, Ltbp1, Angptl2, Col1a1, Fh1, Slc25a42, Gss, Hrob, Rnf31, Swsap1, Borcs7, Nup205, Gimap7, Htatsf1, Mtmr2, Bbs1, Mrpl20, Inf2, Tasor,
Msl1, Eef1d, Lrr1, Sptan1, Sbk3, Cd53, Mycl, Hs3st6, Birc2, Man2a2, Slc7a4, Poldip2, Ppp1r15b, Fcrla, Il19, Slc66a1, Egln1, Coa3, Plbd1, Trib3, Magoh, Nmt2, Suox, Cdca8, Edn1,
Fuca2, Dock1, Maco1, Pygm, Gm37988, Stxbp5, Marchf8, Fgd1, Gtf2h3, Gapt, Prdx6, Zfp12, Rpl32, Snx32, Cdkn1a, Gemin5, Plekha1, Dcakd, Bcl11b, Kbtbd4, Rft1, Ext2, Saysd1, Kif20b, Mrps33,
Pcbd2, Zfp948, Pmpcb, Clpb, Psme2, Nudc, Slc38a9, Smarcc2, Srp68, Gatad2b, Igkv8-30, Enoph1, Rnf38, Arhgef39, Usp49, Mmp28, Zfp950, Pik3ip1, Sipa1, Tyro3, Ahi1, Hmgb1, Hdc, Ccl22, Sh3bgrl2,
Gm29427, Nradd, Gm20441, Sox7, Ints2, Gramd1c, Pik3c3, Aimp2, Stmn1, Klhl35, Ints13, Dpagt1, Rtl6, Tmem79, Pcdhgb2, Mrps10, Dtwd1, Tomm22, Lyrm7, Rchy1, Zfp867, Smyd5, Arl4d, Stx12, Gm10718,
Rell1, Rpl26, Uchl3, Chd1l, Rgl1, Traip, Smarcd3, Ube4a, Trim30d, Sesn2, Dusp10, Lrrc66, Nkapl, Arl5c, Cdk4, Gtf2a1l, Obsl1, Rnf7, Hhex, Erbin, Ddx19a, Gm20458, Camk1g, Gm15217, Lims1,
Btbd10, Cd96, Exo5, Ccdc97, Rgcc, Ddx27, Senp7, Fbxo27, 4930544D05Rik, Gxylt1, Wnt7a, Napepld, Nktr, Xpot, Prtn3, Snapc3, Sema6b, Pou2f2, Zdhhc17, Ndufv1, Atg4d, Ggcx, Dnajb11, Tut1, Vps4a,
Gripap1, Crip1, Hectd3, Erlin1, Zfp37, Arhgap30, Polr1c, Dram1, Arl14ep, Aurkb, Arhgap24, Cntrl, Strap, Ift88, Asb13, Smarcb1, Tbrg1, Cd226, Pilrb1, Rpl3, Tbcd, Anpep, Cpt1a, Lats2, Rfx7,
Nat8l, Prss12, Foxp2, Mtmr12, Mpst, Matn2, Ubac2, Tpm2, Zfp217, Mib2, Tubgcp2, Nipsnap1, Daglb, Shc4, Acaca, Yars2, Pak2, Chpf, Drc10, St7, Cfap157, Ang, Mtcl2, Slc26a7, Zfp975,
Nelfe, Abcb8, Map2k5, Dnajb4, Schip1, Acp2, Cysltr2, Irf2bp2, Shox2, Cpq, Trpm8, Fn3krp, Etv5, Selenow, Ccdc61, Knop1, Ago2, Jmjd6, Nek3, Oip5, Cuedc2, Lztr1, Cmklr1, Bbs7, Pogz,
B4galt1, Sema3b, Rhebl1, Fancf, Mmut, Farsb, Rbfox3, Stxbp2, Igkv1-122, Dcaf7, Pdk3, Ptpn14, Lbx1, Atg4c, Fam124b, Mkrn1, Irak1, Nfat5, Atp1a1, Tfip11, Rpia, Eif1b, Fam171a1, Tinag, Kcnk15,
Aqp11, Cnpy2, Mapkapk5, Galnt14, Fhl3, Gm9925, Atp6v1c1, Preb, Nedd1, Tmpo, Naif1, Nfs1, Ccdc39, Bcas1, Mars1, Sec62, Pfkfb2, Gpx8, Kcnh8, 1700001O22Rik, Acin1, 1700029H14Rik, Ttc23, Urb2, Tbc1d24,
Ndufaf1, Atp1a2, Diras2, Srebf1, Rbm8a, Nsmaf, Mocs3, Cfap58, Phtf2, Borcs8, Atrnl1, Samd14, Mrpl4, Cabcoco1, Hipk2, Psmb1, Mrpl44, Acp3, Cyp46a1, Abhd17b, Zcchc10, Slc7a9, Abhd17c, Ldhb, Pum3,
Ofcc1, Sertad1, Tnip2, Eci2, Topors, Orai2, Polr2d, Gm28053, Lrrc56, Tbc1d1, Cnot6, Tex48, Gmpr2, Drd1, Pacc1, Lrrc63, Stxbp6, Exosc7, Slc30a6, Unc5a, Gale, Cisd1, Pcdh8, Sema3f, Trmt2b,
Sh3d19, Uck1, Igkv10-95, Lias, Hsf2, Traf5, Ppp4r3a, Mknk1, Ptpn22, Ier2, Igkv9-123, Wipi2, Trgj3, Pglyrp2, Mthfs, Exosc5, Fgf1, Fkbp8, Six6, Tacc1, Btg1, Itgb1bp2, Csf3r, Eva1b, Abcc5,
Akap13, Acot1, Fam43a, Gps1, Extl3, Rps2, Fetub, Itm2b, Lpp, Usp8, Sh3pxd2a, Cenpn, Sgce, Cdc7, Pggt1b, Tmem219, Rpl24, Wnt1, Samd8, Nme7, Abcc4, Sdhb, Cmtm3, Gm21992, Uvssa,
Cfap221, Pibf1, Cd300ld, Pik3ap1, Ms4a6b, Vgf, Hars1, Arpc3, Rubcn, Kcnq1, Ghdc, Tlcd3a, Srgap2, Abtb1, Akap11, Vkorc1l1, Adm, Socs7, Cfap119, Clcn4, Vegfc, Ublcp1, Rasa1, Prxl2b, Stx8,
Invs, Anapc13, Tnfrsf23, Tcf4, Rffl, Tle3, Polr2l, Dnajb14, Ccdc83, Snx16, Zmiz2, Angel1, Marchf4, Arsa, Ifna13, Rnf141, Spry1, Fchsd1, Csrnp1, Nsmce3, Pgm1, Ltc4s, Tnnt3, Zfp106, Ppp6c,
Cltb, Wbp2, Coq6, Rnf126, Mrpl54, Gtf2ird2, Armc1, Cirsr, S100a13, Cenpe, Usp19, Pdcd2, Tlcd1, Cebpa, Tcp1, Gm5444, Daxx, Gzmm, Srgap1, Dad1, Mkln1, H4c1, Mblac2, Ncs1, Slfn5,
Setmar, Qrfp, Magi2, Khdrbs2, Med1, Dck, Kif9, Yy2, Nopchap1, Slc9a5, Irs3, Fzr1, Mapt, Rab38, Idh3g, Casc3, Sytl2, Zfp345, Depdc1a, Zfp524, Neil1, Pgap3, Katnbl1, Zfp1, Parp14,
Cep78, Nsa2, Dars1, Cd2bp2, Ppp1r2, Hspa14, Lmbrd1, Rbm4b, Iqcc, Slc46a3, Tmem216, Igkv8-27, Golga1, Slc39a10, Tcf3, C5ar2, Fnbp1, Fanci, Cfap73, Mgat1, Urgcp, Slc2a9, Ggta1, Hs1bp3, Mogs,
Lrfn2, Cited1, Zfand3, Kcnmb4, Haus5, Patz1, Caprin1, P2ry14, Aldh1b1, Ndufb9, Top3a, Tirap, Hspb7, Ap5b1, Aasdhppt, Gtpbp1, Ccdc32, Tnfrsf10b, Trav7-1, Bhlhe41, Tbc1d7, Hdac1, Slc35e1, Gspt2, Arf6,
Helz2, Cdk9, Grk2, Pgpep1, Slc39a9, Fam111a, Reep4, Tram1, Dmap1, Enkur, Nf2, Nubp2, Rbms3, Lsm8, Icam1, Reln, Mef2d, Fam219b, Tcp11l1, Gm10778, Mief1, Cfdp1, Znhit2, Tgtp2, Capn5,
Ripk4, Primpol, Actr3, Klhl28, Nanp, Zfp184, Gm11042, Uggt2, Ncoa7, Mphosph6, Faf2, Eftud2, Clcn5, Slc27a6, Dohh, Cdan1, Syngr1, Ndfip2, Ntn5, Anapc15, Zfp174, Magt1, Hps4, Ppm1d, Amigo1,
Smcr8, Shb, Tm7sf3, Pfdn1, Dnhd1, Ifitm6, Ano10, Nup62cl, Ptpn12, Lsm14a, Mroh2a, Pola2, Eeig2, Phf21b, Enpp2, H2-Q2, Zfyve1, Mgl2, Tbxas1, Dctn6, Cdk8, Wfdc17, Epha5, Tspyl4, Trim37,
Slc5a1, Rorb, Triap1, Greb1, Rbm45, Tmem165, Prrt2, Apc2, Dnajc27, B4galnt4, Tet2, Tmem87a, Osgep, Trgv4, Prrg4, Acy3, Spata1, Nudt19, Chrm3, Chst10, Plcxd2, Tspan5, Kif14, Neurl4, Mob3a,
Bri3bp, Fbxo45, Nudt22, Anp32e, Hes5, Dnajc22, Rbak, Trp53rkb, Spata6l, Trim41, Tbc1d8, Furin, Fut7, Nelfb, Agbl3, Bmp2k, Atp11c, Timm50, Fgfr4, Ifi209, Igkv6-15, Rnf183, Lrrc25, Ighv14-1, Ptbp3,
Ncoa5, Cemip, Dcaf15, Mtmr1, Etv3, Hacd4, Czib, Pgrmc1, Pcca, Pde5a, Nxn, Lrrc8b, Slc22a5, Zfand2b, Dclre1a, Cep20, Gosr1, Tst, Mgst3, Git1, Mcc, Mcf2l, Itgb1, Ddx41, Mecp2,
Mcrip1, Eif4a1, Smg7, Cars2, Ssh2, Tube1, Vwa1, Dnajb1, Gipc3, Zfp213, Plcb2, Gmds, Gm20449, Map4k3, Kctd20, Rab11fip3, Spta1, Slc38a6, Prune1, Igf2r, Klf9, Rgs9bp, Fchsd2, Adamts2, Ramp1,
P4hb, Mvb12b, Tcf20, Aph1a, Cdkl3, Snx9, Rsbn1l, Slc31a2, Ddx47, Ints4, Pmepa1, Rpl8, Nop2, Cd300c2, Ppfibp1, Rhov, Ppil4, Lmf2, Slc1a5, Trmt10c, Rbp2, Tdo2, H2bc21, Trim13, Fam174c,
Fsip1, F3, Aarsd1, Slc30a7, Slain1, Fem1c, Nfam1, Gusb, Clec10a, Tdrd3, Dnajc5g, Kif22, Asphd1, Zfp523, Ctnnd1, Fes, Kmt2b, Tsnax, Ubxn2b, Pdzd7, Tmem69, Tomt, Cep63, Il31, Tert,
Gcc2, Tiparp, Dedd2, Sf3b1, 8030441M13Rik, Eps8, Creb5, Klhl6, Gja1, Rc3h1, Col17a1, Trpc6, Pcbp2, Zfp952, Tapbp, Arih1, Strn3, Vezt, Trp53, Nckipsd, Bysl, Zfp646, Luc7l3, Ptger4, Serpinb6b,
Trafd1, Fancm, Tmem181a, Wasl, Dync1h1, Slc39a2, Ddx50, Hspb9, Gtf2i, Tmem185a, Pik3r2, Sumf2, Hspa13, Cxcl2, Zfp799, Nol10, Fancd2, Dpp8, Pigu, Ficd, Socs4, Hras, Cntd1, Tnk1, Hspa4,
Rapgef3, Parp6, Cd5, Tfg, Cog1, Nsmce4a, Mrpl14, Arpc1b, Marco, Rbl2, Ibtk, Arhgap21, Ercc2, Cstb, Hsp90ab1, Aif1, Oosp1, Gstcd, Igkv6-13, Dph2, Psmb2, Six2, Evi2b, Plpp6, Gprasp3,
Zfp57, Aprt, Zfp358, Sh3glb2, Ebf1, Pals1, Hmbs, Niban1, Slc25a53, Nek4, Tmem208, Pard6b, Vps25, Pde4c, Hes2, Cox6c, Saal1, Ube2s, Tuba8, Gcgr, Rad17, Rrm2, Wscd1, Sec14l1, Adam9,
Chchd7, Pfdn2, Bdh2, Gnptg, Prickle1, Cd3d, Msc, Il6, Sik2, Sox6, Tmem154, Galr3, Ggnbp2, Zscan25, Ei24, Wdr26, Tspan3, Dnmt3b, Pla2g4e, Fermt3, Kcnj2, Rbms1, Atg12, Cnot11, Ndufs8,
Morf4l1, Gm10160, Mylip, Ckap2l, Lsm2, Tardbp, Phf2, Basp1, Eif2b1, Diablo, Pam16, Dnah8, Rwdd4a, Rps29, Etfbkmt, Cebpg, Cenpv, Utp23, Gria3, Gng4, Med30, Nckap5l, Abcd4, Emc7, Supt3,
Mn1, Lemd3, Rbbp4, Znrd2, Tsc22d4, Oas1c, Npr1, Uchl5, Rps6ka5, Scmh1, Mmachc, Spa17, Plch1, Mmd, Dpf1, Cdon, Rorc, Otx1, Ephb2, Adamtsl2, Ahcyl1, Traf3, Kifbp, Mroh8, Zfp458,
Nqo2, Dusp19, Bub1b, Thoc6, Slc16a13, Nhlrc3, Zfr2, Tradd, Dnpep, Map4k2, Rbpj, Micu1, Snai3, Prorsd1, Ccdc88a, Ankrd35, Dcaf1, Ccdc34, Rnf19a, Zc3h15, Rasgrf2, Rnh1, Churc1, Plekhg3, Cenpf,
Ccl24, Rnf5, Cutc, Dnmt1, Lipc, Gm12258, Dipk1c, Vcp, Dock8, Itpripl2, Pdp1, Dbn1, Scpep1, Jmjd8, B4galt7, Rangap1, Ddhd2, Ube2r2, Jarid2, Dlk2, Map6, Myo5a, Acss2, Mpg, Rbmx,
Plscr1, Hilpda, Setd7, Lrba, Sulf2, Alg9, Eif3i, Zfp287, Ass1, Arf3, Mrpl38, Zfp935, Tfdp1, Cetn2, Pstpip2, Tmem91, Fubp1, Prkch, Mtrf1, Ezr, Dennd4b, Fcf1, Ccdc190, Plod3, Snapc2,
Ate1, Pdcd6ip, Rftn2, Slc22a3, Il3ra, Phactr2, Adgrg6, Chrnd, Tesk1, Klf2, Iglj3, Ccn4, Otub2, Polr3f, Timm17b, Arhgap32, Unc119, Styx, Elac1, Cstf3, Gda, Bnip3l, AU041133, Smo, Myrf,
Ovca2, Hepacam2, Saxo6, Abca7, Jhy, Ddx19b, Rnf2, Serinc5, Bcl9l, Prr14, Pik3r3, Ptp4a1, Smchd1, Klhl26, Mrps23, Recql, Ak2, Tmem44, Ppp1r9a, Anks1, Lmnb1, Fem1a, Usp36, Traf6, Ighv1-15,
Tmem270, Zw10, Arhgap23, Ttf2, Ankrd13d, Cenpl, Plcl2, Steap3, Hbp1, Per1, Nsrp1, Clec2l, Gm28778, Arhgef18, Gpi1, Klhl15, Flvcr2, Vps54, Mymk, Rbm12, B230104I21Rik, Aamp, Ighv1-62-1, Gsto2, Elp2,
Adam17, Upf1, Commd3, Pced1b, Hectd4, Oxa1l, Ccdc63, Fam78a, Nfyc, Cope, Rasl10a, Adam3, Ubald2, Eml2, Bcl7a, Ttc39d, Clpp, Ctbs, Xrcc3, Myef2, Impdh1, Gab1, Tmem176a, Smg8, Fstl4,
Nr4a1, A930033H14Rik, Gcc1, Ccl4, Thumpd3, Tns1, Zfp414, Gsr, Zfp607b, Smim5, Dnaaf1, Cd86, Crygn, Clp1, Pm20d1, Pdcd5, Trappc1, Tmem14a, Sh3rf3, Cxcl1, Wdr45b, Rfesd, Paqr7, Cep164, Arpp19,
Wdr5, Ppia, Hnf1b, Tmc8, Ino80c, Glrx, Acp6, Asb3, Grwd1, Apex2, Rexo1, Tmt1a, Syn1, Mterf2, Jmjd1c, Mgarp, Trex1, Homer3, Iffo2, Serpinb1a, Gbp2, Aldh18a1, Rell2, Rnf13, Pdia6,
Rnf114, Pycr1, Zfp644, Ndufb2, Lonp1, Mmaa, Lypla2, Dhx16, Gsn, Marchf3, Psmd11, Ift80, Ankrd27, Gli1, Wdr90, Arid3a, Pcyt2, Cbfa2t3, Jag1, Ccl2, Zfp592, Eml3, Dapk3, Fam216a, Actn1,
Sec61a1, Dgkd, Otop2, Brd8, Tbr1, Rab27a, Slx1b, Brat1, Acad8, Commd4, Gga2, Rprd1a, Arhgap1, Yipf4, Cog5, Bzw1, Ipo9, Iqce, Appl2, Slc45a4, Zfp786, Adck2, Thumpd2, Adcy8, Adora2a,
Nup88, Gas2l3, Mapk8ip2, Gm27021, Pfn4, Xrcc5, Ajuba, Mrpl10, Rabac1, Vav1, Dhrs1, Slc47a2, Map6d1, Map7d1, Wrn, Cep57l1, Casp2, Fkbp7, Filip1, Atrn, Vmn1r4, Atp23, Mlh1, Tal2, Ros1,
Nedd8, Ubr2, Tmem60, Zc3h7a, Bpnt1, Atpsckmt, Cdc25b, Rhobtb1, Wdr89, Tigit, Nlrp1b, Cplane2, Trbv1, Gfpt1, Cacna1a, Pak3, Pbdc1, Tle5, Mmp12, Wdsub1, Nrdc, Hs3st1, Ankrd53, Txndc16, Mmab,
Snrpa1, Poc1b, Zbtb48, Ngdn, Efhd1, Ano7, Castor2, Fads2, Fnip1, Sestd1, Isca2, Fbxo47, Luzp1, Mcoln2, Fkbpl, Ehbp1l1, Strip2, 1700003F12Rik, Gm28042, Hat1, Spart, Setdb2, Notch1, Tedc2, Mtres1,
Pcdhgb7, Efna2, Wfs1, Pepd, Tmem217, Fech, Pdp2, Mtbp, Celsr1, Treml1, Xxylt1, Plekhb2, Plbd2, Lactb, Cdkn2d, Mfsd6, Dusp15, Ltf, Eif3j2, Zfp157, Irf2, Habp4, Echs1, Gnb4, Rasal1,
Bbs9, Npas2, Dctn5, Fbl, Zc3h6, Atp8b2, Tpgs1, Gm20604, Sgsm1, Tmx2, Shld1, Sphk1, Fcer1g, Zfp110, Bid, Ints9, Spryd7, Ccdc73, Upk1b, Ppm1a, Nlrp3, Bmyc, Zfp60, Dnaja2, Ppil3,
Zfp759, Eral1, Tap1, Myo1f, Samd13, Ncapg, Vpreb3, Lcn6, Zbtb2, Mrps18b, Rdh14, Mgmt, Ccdc171, Zfp65, 9130213A22Rik, Meox1, Ankib1, Nelfa, Gpatch2, Mdh1, Nt5c3, Vash1, Ccrl2, Stip1, Uqcc2,
Rpl29, Rad51b, Ctsb, Mnd1, Actr10, Ccdc66, Ccdc62, Pik3r6, Mrto4, Slc3a2, Ccdc181, Inafm2, Ppp3ca, Apobec4, Nrg4, Arhgap9, Bsnd, Sugp1, Cmas, Arhgef15, Sh3bgrl, Uxs1, Cfap45, Atcay, Ppp1cc,
Rab32, Sergef, Fam110b, Csf1, Ubtd1, Rabep2, Tbc1d20, Phf12, Rtel1, Nacc1, Rabgap1l, Fanca, Myo15b, Akap9, Gpr55, Nphp1, Cenpu, Dennd2c, Papss2, Actr2, Mpc1, Lmbr1, Fkbp11, Fbxl3, Tmem147,
Vps8, Rad9a, Itga8, Ppcs, Creb3, Bcl2a1d, Pomt1, Tnr, Tfb1m, Pik3r4, Nploc4, Slc35e3, Plch2, Nupr2, Llgl1, Dynlt5, Rsl24d1, Tmem200b, Cblc, Ctc1, Acsl4, Tshr, Babam2, Trmt9b, Ston1,
D3Ertd751e, Fbxo34, Eea1, Rab15, Tmc4, Baiap2l2, Nr1d1, Nav2, Anapc7, Inpp5b, Cdc34, Zfp715, Ccdc85b, Sos2, Clec16a, Actl9, Cds1, Mapk11, Prr36, Zfp617, Cfap299, Gna11, Cbx7, 1700020L13Rik, Bcorl1,
Epb41, Elapor2, Lsr, Cep85l, Cep162, Mettl27, Zfp558, Gcsh, Mtln, Nudcd2, H3c2, Pigm, Ankrd24, Cers4, Bbs4, Pcmt1, Nsl1, Swi5, Bace1, Plcg1, Get1, Zbtb14, Ensa, Fgl2, Tead2,
Xtbd1, Prpf19, Zfp623, Plp2, Ppp1r35, Rnf43, Ccdc86, Aire, Spag5, Tmem11, Dennd3, Rbis, Adgrg1, Yjefn3, Ilf2, Gm5113, Dnah2, Ccs, Snx17, Epb41l3, Dlg4, Kat14, Slc35a3, Mtss1, Klrg2,
Depp1, Dstn, Ccdc174, Hps3, Madcam1, Snd1, Tmem245, Supv3l1, Maf, Sirt1, Ngrn, Gprin1, Cdc123, Rab4a, Sptbn4, Bag4, Itgb4, Kif15, Slc4a8, Aff4, Sf1, Prkag3, Nsun5, Trbv23, Cdkn1b,
Tmem151b, L3mbtl3, Spmip11, Ndufv2, Zfp318, Szt2, Tinagl1, Slc19a1, Ehmt2, Elf4, Rpl6, Csde1, B4galt5, Pld2, Fzd4, Itpa, Phkg2, Lrrc9, Tubgcp4, Zfp748, Tnrc6a, Nuggc, Frmd4a, H2-T10, Chid1,
Acly, Mea1, Cebpz, Ghitm, Spag6, Pdik1l, Rnase12, C1qtnf6, Trmt6, Dvl3, Mast4, Mtdh, Wdr19, Slbp, Cttn, Meis2, Tent5d, Heg1, Nckap1, Prkacb, Tbca, Fhod3, St8sia2, Pierce2, Trappc14,
Rtn4rl1, H2az1, Slirp, Sdccag8, Spata33, Tbx3, Disp2, Med15, Map3k12, Pyroxd1, Cc2d1b, Psmd13, Trmt13, Alg6, Tnfrsf21, Il10, Stoml2, Kbtbd3, Gns, Clec2m, Psma7, Fbxo4, Chst15, Nipbl, Tsen2,
Hbq1a, Spcs2, H2aj, Palm, Abca1, Igkv5-48, Il4i1, Kcnh2, Rbm5, Wdr35, Tmem192, E2f3, Dcst1, Ifitm1, Prkag1, Emsy, Flt3l, Aanat, Ppp1r16a, Tafa3, Ttf1, Slc15a3, Nfe2l2, Usp54, Rnase4,
Mocs2, Ppp2r2d, Eif4g1, Trim26, Hoxa10, Arc, Tstd3, Sar1a, Eapp, Slc22a12, Tbc1d23, Cs, Hist1h2ap, A630076J17Rik, Alkbh6, Glg1, Nkain4, Cwc27, Inhca, Rab24, Dmwd, Zmat5, Mpzl2, Decr2, Pdxp,
Ubp1, Caskin2, Ncapg2, Ndufs6, Lancl1, Rbx1, Fbxo7, Vps51, Zscan21, Supt6, Trav16d-dv11, Opa3, Sdf4, Etfa, Tsacc, Apobec3, Efcab12, Rab5b, Rrp9, Kank1, Dlat, Blzf1, Hsd17b4, Emc1, Edem3,
Dyrk1a, Lman2l, Cxcr4, Hikeshi, Zfp608, Xylt1, B3gat3, Golm2, Efhb, Cbr3, Lyzl4, Irx3, Pdss1, Igfbp2, Epb41l4a, Ccdc13, Ntng1, Parvb, Elp3, Atp6v1c2, Stau2, Trim11, Gm6899, Ephx4, Csrp1,
Micos13, Tppp, Ap2b1, Ddx11, Zdhhc23, Icam2, Ptcd2, Mon1a, Zdhhc13, Clu, Mga, Abl2, Syt5, Prorp, Cdkal1, Ptk7, Ppib, Tmtc2, Zfp346, Cdyl2, Psmd12, Mab21l3, Cbl, Ctdspl, Alkbh7,
Bank1, Cdk14, Plk1, Stim1, Cnpy4, Kctd10, Aunip, Ppm1f, Rtkn2, Stag3, Cx3cl1, Mboat1, Zfyve28, Zfp273, Ing4, Nrbp1, Arfgef2, Slc9b2, Tmem82, Inpp4b, Adpgk, Igkv20-101-2, Grm2, U2af1l4, Mospd3,
Arpc1a, Tssc4, Tap2, Hdhd5, Drc2, Fgd6, Brf1, Ahsg, Ccdc125, Aldh6a1, Ccdc12, Tiam2, Lag3, Stx16, Dhdh, Stard13, Gm9821, Arf1, Rpl31, Fam120a, Plekhm1, Osbpl2, Ddx55, Ofd1, Alg5,
Col9a2, Nsd1, Ube2c, Adamts4, Abcg3, Clk4, Snrpb2, Eif4g2, Relt, Prr33, Eloc, Tfam, Dyrk3, Crabp2, Add1, Slc60a1, Celf2, Galnt2, Fcgr3, Cpeb1, Rbpms, Cers5, Igkv1-117, Ero1b, Slc25a30,
Hoxa3, Prune2, Ip6k1, Hk1, Lrig2, Itprid2, Rad51, Rps3, Ikbke, Paqr3, Pitpnc1, Hmmr, Brd10, Coasy, Atp6v0b, Mrpl43, Maged2, Sema6d, Mettl8, Acsl1, Wdr46, Zfp747l1, Asrgl1, Rit1, Nbdy,
Bcl7b, Mapre3, Polr1b, Thbs3, Cmip, Numa1, Yae1d1, Pdpn, Zdhhc5, Pitrm1, Mtif3, Nemp1, Slc19a2, Zfp583, Atp5me, Idh2, Atp2a3, Trat1, Spmap2, Afap1, Trim46, Pofut1, Selenop, Olfm3, Garin3,
Slc6a9, Tada2b, Ociad2, Ttc5, Ruvbl2, Muc4, Zfp248, Zfp729a, Cdhr2, Nutf2, Hes1, Sdc4, Dus2, Ptpn6, Ifi44, Tcea2, Exoc2, Sema4d, Snap47, Msantd3, Tmem9, Ren1, Rfc4, Ldlrad4, Sh3kbp1,
Mapkap1, Spata13, Dcxr, Pxmp4, St3gal2, Zfp664, Gramd1a, Mmp17, Lrsam1, Fam149b, Fscn3, Gpr142, Pcnt, Zhx2, Wdr11, Nup155, Src, Nol9, Akain1, Usp16, Stk17b, Mrpl34, Chst12, Zfp771, Lpgat1,
Tpm1, Zfp704, Smpd4, Spryd4, Vasp, Synj1, Mapk7, Satb1, Atf7ip, Selenok, Baiap3, Hexa, Esco2, Ypel5, Prpf40b, Picalm, Dzank1, Eef1b2, Pusl1, Gm11444, Ccr4, Stox1, Glud1, Wrap53, Ccar2,
Gramd2b, Igf2bp2, Avl9, Sumf1, E2f8, Ccl3, Bclaf1, Angptl4, Jak1, Vars2, H13, Cd164, Oas1g, Zkscan3, Ifit1, Vps28, Gm14443, Cep89, Atp5f1b, Nhlrc2, Arel1, Mark3, Gm43720, Prag1, Fbxw9,
Ttll4, Zfp804a, Ccdc148, Ncoa1, Ap4e1, Nlrp1a, Fap, Cmtm7, Ablim3, Bcl6b, Adra2b, Kdm5c, Ctcf, Col25a1, Nosip, Ubxn1, Ttc21b, Cdc42ep3, Arhgap11a, Slc25a38, Igkv4-81, Nr5a2, Dydc1, Xpo6, Fhit,
Prpsap2, Eif2ak3, Pdcd2l, Atg101, Suv39h2, Dr1, Acbd4, Evi5, Grep1, Pnpla6, Nr0b2, Adhfe1, Prc1, Plxdc2, Naa38, Paxx, Slco5a1, Etfrf1, Ddx1, Ints5, A130051J06Rik, D130043K22Rik, Timm8a1, Mrps22, Slc35g1,
Man2c1, Igkv3-2, Ift20, Ankrd40, Klhl20, Arf5, Slc12a6, Cd300lf, Eps8l2, Myadml2, Arnt2, Utp20, Tbc1d9b, Fbxo30, Acacb, Tdrkh, Ctnna3, Rgs7bp, Tgfbr1, Dcp1a, Snx24, Ulk4, Tmem267, Ifrd1, Ca12,
Nsfl1c, Spata32, Hoxb5, Ash1l, Smim33, Klhl11, Znhit3, Ufl1, Dop1b, Rbm38, Vti1b, Bet1, Cenpt, Swap70, Dnajc14, Prr12, Synm, Clcf1, Sppl3, Nmb, Bphl, Rgsl1, Plek2, Vps53, Sdhaf2,
Cdr1, Syde1, Zfp119b, Ccdc186, Gemin4, St3gal5, Engase, Fam131b, Arhgef11, Ttc7b, Inava, Sgca, Zfp82, Camkk2, Lmf1, Igsf9, Plcd3, Rfk, Gart, Rad1, Anapc10, Fbln1, Ndor1, Fam90a1b, Ptpre,
Mrpl27, Atp5mk, Scarb1, Bax, Rps6kc1, Slc35a4, Tpst2, Stard6, Zxdc, Sos1, Txk, Prkci, Acbd7, Pag1, Arhgap35, Cplane1, Mob1b, Pianp, Scrn3, Atxn7l1, Eif1, Cdk5rap1, Capza1, Oasl1, Tmem74b,
Slamf6, Wdr36, Pign, Igkv1-35, Zfp512b, Qtrt2, Ppp1r3b, Prrg2, Cep85, Kpna7, Lrrc4b, Zfp275, Snn, Prep, Slfn3, Dnajc12, Mtnap1, Ltbr, Cox6b1, Kif3b, Metap2, Aamdc, Tymp, Sbno2, Rpl27a,
Prdm4, Inppl1, Atp9a, Tm9sf4, Insl6, Pde7a, Extl2, Tg, Irf9, Orc4, Smad3, Rhog, Timeless, Xrcc2, Zfp597, Actr1a, Proser2, Npl, Cep19, Flad1, Rnd3, Fam163b, Mvb12a, Cd276, Irak2,
Ninj2, Kat7, Psenen, Ankle2, Hmox1, Smarca5, Zfp268, Lamtor3, Sharpin, Rab26, H2-Q4, Arhgap10, Rrp7a, Gpr3, Kcnb1, Ncmap, Cinp, Stpg1, Tnfaip6, Ptpn20, Ctdsp1, Atp5f1a, Tmem131, Muc1, Smarcd1,
Zbtb7a, Afg3l2, Brwd3, Abca8a, Scrn1, Zfp563, Lsm11, Phf21a, Asb15, Smc2, Dgcr8, Myom1, Itsn2, Mob3b, Tpgs2, Eif5a, Slf1, Myl2, Cdh17, Cd164l2, Gm20489, Hsh2d, Wdr4, Trbv12-2, Pip4p1,
Nsun3, Klhl9, Atp13a2, Svil, Srd5a1, Mettl9, Dhps, Surf2, Eno4, Catspere2, Spg7, Mroh1, Paip1, Vps52, Matk, Nol4l, Entpd6, Lsm7, Pttg1, Dclre1b, Grpr, Slc24a3, Shisa5, Parpbp, Ergic1,
Zfand5, Abhd10, Zfp777, Atp6v1g3, Olfml2b, Cops7a, Gli2, Prr5l, Gm49486, Polb, Slco3a1, Ankrd34a, Cd63, Plekhg1, Rufy1, Nanos3, Pnma8b, Isl2, Cand2, Xpnpep2, Slc25a46, Igkc, Tmem68, Bmp7, Cib1,
Prrt1, Ap3s2, Tusc3, Cdcp2, Palld, Mon2, Natd1, Nagpa, Grin1, Nelfcd, Med19, Tnfrsf18, Rgs14, Vps26b, Tmem266, Ica1, Uqcc3, Usp27x, Trgv1, P2rx1, Spint2, Rab3gap2, Plxnc1, Trpm7, Gm5134,
Eml5, Stam, Gabarapl2, Clns1a, Rdm1, Mettl17, St14, E030018B13Rik, Sepsecs, Zfp296, Gigyf2, Ssc5d, Loxl3, Abhd17a, Manbal, Creg1, L1cam, Gm20695, Rprml, Capns1, Septin11, Agap3, Trim2, Tyw2, Fth1,
Ephb6, Krtap5-4, Ythdc1, Gm4131, Map3k3, Agfg2, Mboat2, Ptp4a3, Surf1, Wbp1l, Degs1, Atg14, Asap1, Rb1cc1, Nmnat1, Thrap3, Casp9, Fbxw17, Adnp, Rnpc3, Hvcn1, Tmem100, Ankrd10, Spaca9, Ppp2r3c,
4921504E06Rik, Setd1a, Nr2f6, Slc38a10, Msrb1, Hibadh, Garin5a, Tacc2, Ppt2, Zfpl1, Gypa, Gnpat, Tspear, Rbm26, Rdh11, Mtmr14, Plrg1, Rpp38, Cyb5d2, Myo9a, Cdkl4, Rbm42, Hells, Chka, Tns3,
Stox2, Col15a1, Cdkl5, Tdg, Rps9, Trappc2l, Ifit3, Nars2, Zfp637, Gin1, Prkx, Arid3b, Dipk1a, Cfap69, Cyp2j9, G3bp1, Wdr12, Tmem64, Ifng, Aqp3, Slc13a4, Adgre1, Slc6a12, Pip5k1c, Tmem42,
Btd, Clcn7, E2f5, Chi3l1, Map4, Dnase1, Tuba4a, St8sia1, Rusf1, Spop, Pes1, Csgalnact2, Atp8b5, Cd320, Aatf, Mzt2, Hnrnpa0, Ghr, Tbc1d5, Nipal1, Bccip, Ighm, Stx4a, Khdc4, Sox13,
Rbm10, Ssh1, Paf1, Foxa3, Epsti1, S1pr3, Scfd2, Dtnbp1, Kat2a, Cacng4, Elmo2, Dusp8, Mipol1, Atp6v1g1, Klhdc10, Cdt1, Tmem167b, Rpusd2, Dnah17, Trim21, Trdv1, Eomes, Tmem184c, Nkx2-3, Cep135,
Efna1, Rnf216, Prpf31, Arhgap12, Cebpzos, Grap, Dst, Best1, Elovl7, Pigt, Grm8, Acta2, Mst1, Ctnna1, Rgs9, Sult6b1, Clhc1, Ggt1, Dnai1, Txnl4b, Siae, Kctd13, Mgll, Art3, Igfbp4,
Crocc, Actl6a, Kmt2e, Sh3bp1, Srgn, Pgr, Dus4l, Myh10, Mgat4b, Fbxo17, Igkv17-127, Fam76a, Dync1li1, Tha1, Pclaf, Edem1, Cmpk1, Aatk, Kansl1, Amz2, Vmp1, Tle4, Fkrp, Stk11, Nectin3,
Slit1, Jun, Txn2, Map1lc3a, Ttll9, Slc22a23, Chordc1, Pfdn5, Lrrc14, Rfx2, Kpna1, Nr2c2ap, Map3k15, Dock6, Tm2d3, Qng1, Usf3, Lpar5, Id3, Romo1, Flcn, Ppa2, Tspan4, Gm17535, Lpl,
Sfi1, Cd14, Obi1, H2-Eb2, Lifr, Lrrc74b, Sntb2, Tbp, Cbr4, Zfx, Pik3r1, Dok2, Sh3bp5, Plcxd1, Map3k7, Cnot7, Tmppe, Pacs1, Smarca4, Dpm3, Cd33, Clasp2, Mrps6, Apbb2, Ly86,
Man2b2, Atpaf2, Mxd4, Tsr2, Cd28, Pafah1b2, Rbm14, Ramacl, Ccr8, Txndc11, Parp11, Sox4, Mrpl13, Tmem221, Patj, Slc38a11, Ppm1k, Eef1akmt4, Exoc3, Cish, Nxph4, Prkab1, Skil, Rasal2, Shroom4,
Trpm4, Mgat5, Scap, Champ1, Erich4, Dctpp1, Phf6, Me3, Spata31e2, Selenot, Rrh, Gls, Dnajc18, Prnp, Tor4a, Nmnat3, Cds2, Mafk, H1f3, Vps37a, Taf7, Dcaf12, Smad2, Zik1, Slc9a4,
Rab5if, Aga, Rsad2, H2ac7, Ahnak, Rtn4, Atp5if1, Phf19, Ccdc71l, Rrm2b, Zfp976, Fhip2a, Clec2h, Polr1d, Dusp23, Hnrnpab, Rpp40, Pknox1, Sdhaf4, Prdx1, Dnai7, Cux2, Napb, A630001G21Rik, Map9,
Inpp5a, Sf3b3, Pigv, Cep97, Dll4, Dcaf13, Yipf6, Rnaseh2c, Tmem222, Hira, Prdm10, Gpr183, Ube2q2, Exosc10, Atp6v0a1, Il1b, Ybx3, Tspan13, Il1rl2, Lzts2, Abcb10, Tram2, Vapa, Lancl2, Zmym5,
Cog4, A730061H03Rik, Kansl2, Mrps27, Mapk1, Arap3, Pstpip1, Spint1, Polr2f, Slc43a3, Cep76, Ampd2, Sri, Commd1b, Ehd1, 1810049J17Rik, Rnf113a2, Cyp39a1, Rdh5, Mx1, Bend3, Zc3h8, Ppp4r4, Igkv4-80, Trim80,
Mrps17, Gpr141, Mzb1, Haus7, Kremen1, Ubl7, Tpk1, Rita1, Adamts17, Sema3a, Pacsin1, Nsun4, Clec4d, Ankrd52, Rhbdd1, Drc7, Cep170, Cfap46, Usb1, Fcrl5, Srsf7, Trbv2, Serpina3i, Etv4, Snf8,
Atxn2l, Msl2, Ppil6, Cdca5, Rreb1, Gm29094, Il18rap, Galc, Rbm43, Sh3rf2, Nrxn2, Cyb5r3, Grsf1, Nlgn2, Tbl1x, Atp1a3, Adam2, Bsn, Coro1a, Arsk, Epb41l5, Fam20c, Msrb3, Usp47, Wipf1,
Mrpl52, Actl6b, Pkm, Cpa2, Nme3, Kcnk13, Cdkl2, Zbed6, Prdx2, Slc39a8, Tmub1, Sec61b, Ighv14-4, Lztfl1, Samhd1, Gab3, Ercc4, Acad9, Taf1b, Lyst, Acss1, Mcmbp, Smn1, Dgke, Tcf7l2,
Wdr25, Myg1, Acot7, Adap1, Als2cl, Acvr1, Zfp438, Vps13a, Phf14, Med29, Edc3, Slc29a1, Mad2l1bp, Tmem41b, Aifm3, Gpatch4, Lrrc51, Arhgdib, Numb, Pstk, Arl5b, Rprm, Asb6, Gtf3a, Rps18,
R3hcc1l, Gstz1, Kdm6a, Lasp1, Zdhhc3, Armc10, Itgb2, Cbx4, Lpin3, Atosb, Rbbp7, Dcaf6, Oas3, Akna, Nckap1l, Bmp8a, Sec31a, Lrrc4, Fbxl9, Cd151, Lrrc28, Rdh10, Il12rb2, Catip, Fnip2,
Ndufs3, Ltb, Rbm22, Caap1, Dbr1, Tmcc2, Dnali1, Efemp2, Pax7, Serf2, Xpo5, Ogfod1, Tmem50b, Dnajc4, Hgfac, Xpnpep1, Mbnl2, Slc25a39, Phospho1, Mrtfa, Naa12, Ptpn11, Itpr1, Ust, Polg2,
H2ac8, Srsf5, Nkap, Srrd, Slc7a7, Ccnk, Drc1, Ubap2l, Gng12, Kif3c, Plcd4, Mxi1, Amdhd1, Cd68, Hadha, Arnt, Syndig1l, Ptrh2, Prkra, Card9, Fgf13, Cbln3, Stt3a, Zap70, Dbt,
Fitm2, Kif13b, Pop4, Tprn, Rbm6, Vps37c, Daam1, Wfdc9, Rbm18, Rps6ka3, Aak1, Polr3gl, Phka2, Fcrl1, Thada, Wnt16, Them4, Ptprj, Sgsh, Lhfpl7, Rab12, Egf, Gimap9, Hagh, Ermp1,
Tbc1d13, Igkv8-34, Zscan12, Dynlt2b, Eif4g3, Ifi27l2a, Rab20, Ubxn6, Mthfd2, Tesk2, Tuba1c, Cd99l2, Capn10, Gstt2, Kcnh6, Mctp1, Pdlim5, Gtf2h2, Pigc, Rln1, Odad3, Sspn, Uts2r, Mettl6, Vim,
Glipr1l1, Noct, Wdr37, Prdm16, Nfxl1, Slc2a4, Rusc2, Zbtb25, Gadd45g, Slc35g3, Zscan20, Zpbp2, Mbd3, Fbh1, Gbp2b, Slc9a1, Slc33a2, Itpk1, Slfn1, Eif2b5, Znrf2, Pdzd2, Ankzf1, Fbxo22, Trip13,
Vat1, Lilrb4b, Spef1l, Rrs1, Chchd3, Tom1l1, Fzd5, Mnt, Atg10, Fam234a, Col4a5, Trio, Slc9a2, Dis3l, Trbv12-1, Gls2, Dynll2, Pms1, Mypop, Dut, Frs3, Mturn, Ppp1r10, Kifc3, Dipk2a,
Dtl, Slc30a9, Nrg2, Pank4, Nacc2, Faah, Hcfc2, Ranbp2, Nsun6, Psma2, Slc7a11, Nap1l3, Eif3k, Stom, Zbp1, Ppox, Syf2, Fosl1, Nanos1, Uqcrb, Rnf135, Axdnd1, Defb47, Kptn, Rpl7,
Gaa, Arhgdia, Lrrc27, Aim2, Zfp397, Hectd1, Cidea, Lad1, Lmtk3, Ptges, Wdr48, Dyrk1b, Nfic, Prkab2, Trim44, H2bc18, Igkv4-57, Ms4a4a, Drc4
